Kinase: FER (FER tyrosine kinase)
Species: Homo sapiens
Database: KEA3, GTEx.coexp library
Content: genes co-expressed with the kinase across GTEx samples

Co-expressed genes (300):
ABCA8, ABCA9, ABI3BP, ADAMTS9-AS2, ADCY3, AEBP2, AFAP1, AFF4, AHNAK, AHR, AIDA, AKT3, AMOTL2, ANKRD36, ANKRD50, APBB2, ARHGAP10, ARHGEF10, ARHGEF17, ARHGEF26, ARL13B, ASH1L, ATF7, ATL3, ATP8B2,
ATXN3, AXL, BBS7, BDP1, BLTP1, BMPR1A, BNC2, BPTF, BRD10, CAB39L, CALD1, CARF, CAV1, CAVIN1, CC2D2A, CD81, CDH19, CEP290, CEP44, CFAP97, CHD6, CHD9, CHL1-AS1, CHRDL1, CLIC4,
CNTLN, COL16A1, COL28A1, COL8A2, CORO1C, CPLANE1, CRTAP, CRTC3, CTDSPL, CTNNA1, CTTNBP2NL, CYBRD1, CYP2U1, CYTH3, DACT1, DDR2, DENND4C, DENND6A, DIXDC1, DMTF1, DNAJC13, DOCK1, DOCK7, DPY19L4, DUBR,
DYNC2H1, EBF1, EBF2, EFS, EGFL8, EHBP1, EHD2, ENDOD1, EPB41L2, EPS8, ERC1, ERCC6L2, ESYT2, EVC, EVC2, EVI5, FAM20B, FAT4, FBXL3, FBXL7, FERMT2, FGD5-AS1, FGFR1, FIBIN, FIGN,
FLNB, FMNL3, FOXD3, FOXD3-AS1, FRS2, FSTL1, FUBP3, FZD1, GAB1, GABPB2, GAS2L3, GFRA3, GLI3, GLT8D2, GNG12, GNRH1, GOPC, GPC6, GPR21, GSN-AS1, GULP1, HECTD2, HSPG2, IFT52, IFT81,
IGFBP6, IL17B, INF2, INTU, ISLR, JAM3, KANK2, KANSL1L, KATNAL1, KCTD10, KCTD9, KDSR, KIAA1328, KMT2E, LAMA4, LAMB2, LAMC1, LATS1, LATS2, LCA5, LDLRAD2, LETR1, LGI4, LHFPL6, LMO7DN,
LRCH2, LRCH3, LSM14A, LURAP1, LZTS2, MAP4K5, MARVELD1, MATN2, MED13L, MEOX2, MFAP5, MIB1, MPDZ, MTMR2, MTR, MXRA8, MYO1C, MYO9A, NAB1, NEGR1, NEK1, NFAT5, NHS, NPHP3, NR2F2,
NR2F2-AS1, NRBP2, NRP2, PABPC5, PAPLN, PARD3B, PARVA, PAWR, PBRM1, PCNP, PDGFRB, PDGFRL, PDZRN4, PEAR1, PHC3, PHF2, PHLDA3, PHLDB1, PIK3C2A, PIK3CA, PKD2, PLEKHA4, PLEKHA8, PLSCR4, PLXNB3,
PMP22, PODN, POGLUT3, PPP1R12A, PRELID3A, PRICKLE1, PRIMA1, PTGFR, PTPN12, PTPN21, PTPN9, RAB34, RAI14, RASAL2, RASSF8, RBM43, RBMS3, REEP3, RHBDF1, RIMKLB, RNF217, ROCK1, RRAS, RSF1, SAMD4B,
SAMHD1, SBSPON, SCN7A, SECISBP2L, SEMA4C, SENP6, SENP7, SEPTIN10, SESTD1, SGCE, SH3D19, SH3PXD2A, SHC4, SHOX2, SLC12A4, SMAD2, SMAD5, SMARCE1, SMCO3, SMIM10, SNTB2, SNX33, SNX7, SORBS3, SORCS1,
SPARC, SPART, SPTBN1, SS18, SSBP2, STARD13, STARD9, STX2, STXBP4, SYDE1, TACC1, TAOK1, TBX18, TCF12, TCF7L1, TERF1, TET1, THSD7A, TIMP2, TJP1, TMEM43, TNS2, TRIP6, TRPC1, TTC28,
TUG1, TULP3, TWSG1, U2SURP, UGGT2, UTRN, VGLL4, VIM, VIT, VPS13B, WDR35, WWC2, WWTR1, YAP1, ZBTB4, ZBTB8A, ZC2HC1A, ZFP28, ZKSCAN8, ZNF280D, ZNF311, ZNF345, ZNF354C, ZNF471, ZNF665
